Organism: Mus musculus
Source: Alliance of Genome Resources curated wild-type expression
Aspect: anatomical structure
Further genes annotated only to more specific terms: 12346

Genes expressed here (67):
- Rarg (retinoic acid receptor, gamma): (TS21, RNase protection) PMID:2157970
- Rbp1 (retinol binding protein 1, cellular): (TS17, RNA in situ) PMID:15765518; (TS15, RNA in situ) PMID:15765518
- Axl (AXL receptor tyrosine kinase): (TS23, RNA in situ) PMID:21267068
- Rspo3 (R-spondin 3): (TS25, RNA in situ)
- Asb4 (ankyrin repeat and SOCS box-containing 4): (TS23, RT-PCR) PMID:11820791
- Tln1 (talin 1): (TS23, RNA in situ) PMID:21267068
- Igdcc4 (immunoglobulin superfamily, DCC subclass, member 4): (TS23, RNA in situ) PMID:21267068
- Scmh1 (Scm polycomb group homolog 1): (TS17, RNA in situ) PMID:10653359
- Onecut2 (one cut domain, family member 2): (TS14, RNA in situ) PMID:12971999
- Serpinf1 (serine (or cysteine) peptidase inhibitor, clade F, member 1): (TS23, RNA in situ) PMID:21267068
- Wnt10a (WNT family member 10A): (TS23, northern) PMID:8875992; (TS20, northern) PMID:8875992
- Tmem119 (transmembrane protein 119): (TS23, RNA in situ) PMID:21267068
- Rarb (retinoic acid receptor, beta): (TS15, RNA in situ) PMID:15765518
- Cdh1 (cadherin 1): (TS22, immunohistochemistry) PMID:3539943
- Ets2 (Ets proto-oncogene 2, transcription factor): (TS17, RT-PCR) PMID:39085358
- Uty (ubiquitously transcribed tetratricopeptide repeat containing, Y-linked): (TS20, RT-PCR) PMID:22949634
- Wnt10b (WNT family member 10B): (TS23, northern) PMID:8875992; (TS20, northern) PMID:8875992
- Slc43a3 (solute carrier family 43, member 3): (TS15, RNA in situ) PMID:11704567
- Cebpb (CCAAT/enhancer binding protein beta): (TS15, RNA in situ) PMID:16892179
- Ltbp1 (latent transforming growth factor beta binding protein 1): (TS17, knock-in reporter) PMID:24262428
- Pik3r1 (phosphoinositide-3-kinase regulatory subunit 1): (TS21, northern) PMID:7542745
- Foxa2 (forkhead box A2): (TS14, RNA in situ) PMID:8375339
- Atp1b1 (ATPase, Na+/K+ transporting, beta 1 polypeptide): (TS23, RNA in situ) PMID:21267068
- Sox11 (SRY (sex determining region Y)-box 11): (TS13, RNA in situ) PMID:9337129; (TS15, RNA in situ) PMID:9337129
- Foxa1 (forkhead box A1): (TS14, RNA in situ) PMID:8375339
- Daam2 (dishevelled associated activator of morphogenesis 2): (TS15, RNA in situ) PMID:15533824
- Mcm5 (minichromosome maintenance complex component 5): (TS23, RNA in situ) PMID:21267068
- Ninj1 (ninjurin 1): (TS23, RNA in situ) PMID:21267068
- Hesx1 (homeobox gene expressed in ES cells): (TS22, RNase protection) PMID:7876132
- Nsg2 (neuron specific gene family member 2): (TS23, RNA in situ) PMID:21267068
- Pif1 (PIF1 5'-to-3' DNA helicase): (TS23, RNA in situ) PMID:21267068
- Igf2r (insulin-like growth factor 2 receptor): (TS23, RNA in situ) PMID:21267068
- Mycn (Mycn proto-oncogene, bHLH transcription factor): (TS15, RNA in situ) PMID:8404543
- En2 (engrailed 2): (TS20, northern) PMID:2892757
- Mia3 (MIA SH3 domain ER export factor 3): (TS20, RNA in situ) PMID:15183315
- Skida1 (SKI/DACH domain containing 1): (TS23, RNA in situ) PMID:21267068
- Sema6a (sema domain, transmembrane domain (TM), and cytoplasmic domain, (semaphorin) 6A): (TS21, RNA in situ) PMID:9204478
- Sema4g (sema domain, immunoglobulin domain (Ig), transmembrane domain (TM) and short cytoplasmic domain, (semaphorin) 4G): (TS15, RNA in situ) PMID:10495281
- Gpc3 (glypican 3): (TS23, RNA in situ) PMID:21267068
- Dcn (decorin): (TS23, RT-PCR) PMID:11820791
- Tyms (thymidylate synthase): (TS23, RNA in situ) PMID:21267068
- Capn6 (calpain 6): (TS24, RNA in situ) PMID:10559499
- H2ac19 (H2A clustered histone 19): (TS23, RNA in situ) PMID:21267068
- Gpx7 (glutathione peroxidase 7): (TS23, RNA in situ) PMID:21267068
- Reep6 (receptor accessory protein 6): (TS15, RNA in situ) PMID:17576135
- Hnf4a (hepatic nuclear factor 4, alpha): (TS15, RNA in situ) PMID:16892179
- Lgals1 (lectin, galactose binding, soluble 1): (TS23, RNA in situ) PMID:21267068
- Mcm2 (minichromosome maintenance complex component 2): (TS23, RNA in situ) PMID:21267068
- Pik3r3 (phosphoinositide-3-kinase regulatory subunit 3): (TS21, northern) PMID:7542745
- Cebpa (CCAAT/enhancer binding protein alpha): (TS15, RNA in situ) PMID:16892179
- Gata1 (GATA binding protein 1): (TS15, RNA in situ) PMID:8157699
- Sall1 (spalt like transcription factor 1): (TS23, RNA in situ) PMID:21267068
- Crabp2 (cellular retinoic acid binding protein II): (TS21, northern) PMID:2166951
- Slbp (stem-loop binding protein): (TS23, RNA in situ) PMID:21267068
- Hoxa4 (homeobox A4): (TS20, northern) PMID:2441396
- Ptf1a (pancreas specific transcription factor, 1a): (TS17, RNA in situ) PMID:11318877
- Foxf1 (forkhead box F1): (TS16, RNA in situ) PMID:17962963
- Kdm6a (lysine (K)-specific demethylase 6A): (TS20, RT-PCR) PMID:22949634
- Pik3r2 (phosphoinositide-3-kinase regulatory subunit 2): (TS21, northern) PMID:7542745
- Nde1 (nudE neurodevelopment protein 1): (TS23, RNA in situ) PMID:21267068
- Tsnax (translin-associated factor X): (TS23, RNA in situ) PMID:21267068
- Slc38a4 (solute carrier family 38, member 4): (TS23, RT-PCR) PMID:11820791
- Grb10 (growth factor receptor bound protein 10): (TS23, RNA in situ) PMID:21267068
- Gtf2ird1 (general transcription factor II I repeat domain-containing 1): (TS15, immunohistochemistry) PMID:12971990; (TS13, immunohistochemistry) PMID:12971990
- Zfp385a (zinc finger protein 385A): (TS15, knock-in reporter) PMID:10585558
- Ndrg1 (N-myc downstream regulated gene 1): (TS17, RNA in situ) PMID:10381566
- Parp8 (poly (ADP-ribose) polymerase family, member 8): (TS23, RNA in situ) PMID:21267068

Structure: visceral organ system
Identifier: EMAPA:16245
Parent terms: is a organ system
Child terms with annotated genes: alimentary system (8823); genitourinary system (10345); respiratory system (6706); liver and biliary system (6219)
